Organism: Saccharomyces cerevisiae S288C
Source: Gene Ontology annotations
Aspect: molecular function
Evidence codes: IBA biological aspect of ancestor; IEA electronic annotation; RCA reviewed computational analysis

Genes annotated directly (5):
- GLK1 (glucokinase): enables, IBA
- EMI2 (putative glucokinase): enables, IBA
- HXK2 (hexokinase 2): enables, IBA; IEA; RCA (part of fructose catabolic process; occurs in cytosol; has input D-fructose; has input ATP(4-); has output hydron)
- NGK1 (hexokinase): enables, IBA
- HXK1 (hexokinase 1): enables, IBA; IEA; RCA (part of fructose catabolic process; occurs in cytosol; has input D-fructose; has input ATP(4-); has output hydron)

GO term: fructokinase activity
Catalysis of the reaction: ATP + D-fructose = ADP + D-fructose 6-phosphate.
Identifier: GO:0008865
Parent terms: is a hexokinase activity
